# pharyngeal arch 6

Organism: Danio rerio
Source: FishEnrichr library Phenotype GeneRIF Predicted zscore
Set type: genes predicted for the term from their co-expression with genes already linked to it

Genes (90):
boc cemip2 notch3 fzd2 dlx5a gbx2 col4a5 cnn2 gas6 gpc4 epha4a meox1 lama1 amotl2a hes1 sulf1 myh10 hoxd4a ephb4b col4a6 nkx2.7 dld meis3 angptl2b akt2
jam3b hey1 lama5 pax9 smo nog1 dlx1a gli2a arf1 fbn3 isl2a znf503 sox9a dlx3b efnb2b vclb net1 naca rock2a krt8 pcdh18b pard6gb dlx2a zeb1b slit3
meis1b serpinh1b frem1b igf2bp1 fgfr2 lfng lamb1a tbx2b pes1 cxcl12b col18a1a foxc1a nrarpa alcamb ackr3b sec31a smad1 wls ptch2 tfap2a hmcn2 ism1 col1a1b cdh2 ybx1
foxc1b fzd7a plod1a dusp6 rps19 yap1 gli2b gata5 fgfr1a ajuba wnt5b hapln1a cdon barx1 ewsr1a
